HP_ABNORMAL_CORNEAL_ENDOTHELIUM_MORPHOLOGY
Homo sapiens, MSigDB 2026.2.Hs, Human Phenotype Ontology

Abnormal corneal endothelium morphology. Abnormality of the corneal endothelium, that is, the single layer of cells on the inner surface of the cornea. [https://orcid.org/0000-0001-8727-6592]

Exact source: HP:0011488

Members (28):
- AGBL1 (AGBL carboxypeptidase 1)
- ALMS1 (ALMS1 centrosome and basal body associated protein)
- CABP4 (calcium binding protein 4)
- COL8A2 (collagen type VIII alpha 2 chain)
- CYP1B1 (cytochrome P450 family 1 subfamily B member 1)
- FAS (Fas cell surface death receptor)
- FOXC1 (forkhead box C1)
- FOXE3 (forkhead box E3)
- GRHL2 (grainyhead like transcription factor 2)
- HLA-DRB1 (major histocompatibility complex, class II, DR beta 1)
- KCNJ13 (potassium inwardly rectifying channel subfamily J member 13)
- LCA5 (lebercilin LCA5)
- LRAT (lecithin retinol acyltransferase)
- LTBP2 (latent transforming growth factor beta binding protein 2)
- MYOC (myocilin)
- OTX2 (orthodenticle homeobox 2)
- OVOL2 (ovo like zinc finger 2)
- PAX6 (paired box 6)
- PITX2 (paired like homeodomain 2)
- PRPH2 (peripherin 2)
- PTPN22 (protein tyrosine phosphatase non-receptor type 22)
- RPE65 (retinoid isomerohydrolase RPE65)
- SLC4A11 (solute carrier family 4 member 11)
- SPATA7 (spermatogenesis associated 7)
- TCF4 (transcription factor 4)
- TEK (TEK receptor tyrosine kinase)
- VSX1 (visual system homeobox 1)
- ZEB1 (zinc finger E-box binding homeobox 1)
